Organism: Gallus gallus
Source: Gene Ontology annotations
Aspect: biological process
Further genes annotated only to more specific terms: 391
Evidence codes: IBA biological aspect of ancestor; IDA direct assay; IEA electronic annotation; ISS sequence or structural similarity

Genes annotated directly (4):
- ADCYAP1 (adenylate cyclase activating polypeptide 1): involved in, IBA; IEA
- PDLIM7 (PDZ and LIM domain 7): involved in, IDA PMID:16880269; IDA PMID:18160705
- PLEKHM2 (pleckstrin homology and RUN domain containing M2): involved in, IBA; IEA
- RACK1 (receptor for activated C kinase 1): involved in, ISS

Genes annotated directly: involved in, IEA (27):
- NKX3-1 (NK3 homeobox 1)
- TPR (translocated promoter region, nuclear basket protein)
- STX10 (syntaxin 10)
- SWAP70 (switching B cell complex subunit SWAP70)
- AAK1 (AP2 associated kinase 1)
- HSP90AB1 (heat shock protein 90 alpha family class B member 1)
- CEP120 (centrosomal protein 120)
- ITGB3 (integrin subunit beta 3)
- DVL1 (dishevelled segment polarity protein 1)
- YWHAG (tyrosine 3-monooxygenase/tryptophan 5-monooxygenase activation protein gamma)
- SFN (stratifin)
- VPS4A (vacuolar protein sorting 4 homolog A)
- C9orf72 (C9orf72-SMCR8 complex subunit homolog)
- RAB14 (RAB14, member RAS oncogene family)
- TRIM25 (tripartite motif containing 25)
- BORA (bora, aurora kinase A activator)
- USP8 (ubiquitin specific peptidase 8)
- PICALM (phosphatidylinositol binding clathrin assembly protein)
- DSG2 (desmoglein 2)
- DSP (desmoplakin)
- RAB23 (RAB23, member RAS oncogene family)
- DNAJB6 (DnaJ heat shock protein family (Hsp40) member B6)
- PPM1F (protein phosphatase, Mg2+/Mn2+ dependent 1F)
- MMD2 (monocyte to macrophage differentiation associated 2)
- PTCH1 (patched 1)
- DZIP1L (DAZ interacting zinc finger protein 1 like)
- MAP2 (microtubule associated protein 2)

Genes annotated directly: involved in, IBA (4):
- CAMK1 (calcium/calmodulin dependent protein kinase I)
- RABGAP1L (RAB GTPase activating protein 1 like)
- VIP (vasoactive intestinal peptide)
- TMEM231 (transmembrane protein 231)

GO term: regulation of protein localization
Any process that modulates the frequency, rate or extent of any process in which a protein is transported to, or maintained in, a specific location.
Identifier: GO:0032880
Synonyms: regulation of cellular protein localisation; regulation of cellular protein localization; regulation of protein localisation
Parent terms: is a regulation of localization
Regulates: regulates intracellular protein localization
Child terms with annotated genes: regulation of establishment of protein localization (211); regulation of protein localization to lysosome (4); regulation of protein localization to cell-cell junction (5); regulation of protein localization to nucleus (68); regulation of protein localization to spindle pole body (1); regulation of protein localization to synapse (10); regulation of protein localization to microtubule (6); regulation of protein localization to cilium (11); regulation of protein localization to mitochondrion (8); negative regulation of protein localization (111); positive regulation of protein localization (223); regulation of protein localization to cell periphery (78); regulation of protein localization to centrosome (9); regulation of protein localization to chromosome, telomeric region (2); regulation of protein localization to phagocytic vesicle (2); regulation of protein localization to kinetochore (2); regulation of protein localization to membrane (87); regulation of protein localization to endoplasmic reticulum (1); regulation of protein localization to chromatin (7); regulation of protein localization to endosome (15); regulation of protein localization to cell leading edge (1); regulation of protein localization to cell surface (17)
